microRNA: mmu-miR-146b-5p
Species: Mus musculus
Database: DIANA-TarBase v9

Targets supported by HITS-CLIP (1212):
1700025G04Rik, Aak1, Abcb7, Abcd1, Abhd17c, Abl2, Acadl, Acox1, Acsl3, Actr3, Actr6, Adam10, Adamts6, Adarb1, Adgrl1, Adnp, Adrb2, Afg3l2, Agfg1, Ago2, Ahctf1, Ahcyl2, Aifm1, Akap10, Akirin2,
Akt3, Alg10, Amz2, Anapc1, Anapc4, Ankhd1, Ankrd12, Ankrd17, Ankrd28, Ankrd52, Anln, Anp32e, Ap1g1, Ap2b1, Ap3d1, Ap3m1, Apex2, Api5, Appl1, Arel1, Arf1, Arf6, Arfgef2, Arhgap11a, Arhgdia,
Arid1b, Arid2, Arid4a, Arid4b, Arid5b, Arih1, Arih2, Arl8b, Armc8, Arnt, Arpc1b, Arpc4, Arrdc1, Asap1, Ash1l, Atad2b, Atad5, Atl3, Atm, Atp10a, Atp11b, Atp1b3, Atp5f1b, Atp5mc3, Atp5mf,
Atp6ap1, Atp6v1a, Atp6v1b2, Atp9b, Atr, Atrx, Auh, Azin1, B3gnt2, Bach1, Bach2, Banf1, Bard1, Bbx, Bcap31, Bcl11a, Bcl2l11, Bcl6, Bcor, Bhlhe41, Bicd2, Birc6, Blm, Bltp1, Bod1,
Braf, Brca2, Brd4, Bri3bp, Brms1l, Brwd1, Brwd3, Btbd8, Btg2, Btla, Bub1b, Bzw2, C330018D20Rik, Cad, Calcrl, Calhm2, Calm1, Calu, Camk2g, Camta1, Cap1, Capn2, Carmil1, Cblb, Cbll1,
Cbx2, Cbx5, Cc2d1b, Ccdc43, Ccdc6, Ccdc71l, Ccl4, Ccna2, Ccnd2, Ccnj, Ccnt2, Ccny, Cct3, Cct5, Cct7, Cd200, Cd28, Cd47, Cd53, Cd81, Cdc27, Cdc42, Cdc50a, Cdc73, Cdca8,
Cdk12, Cdk13, Cdk17, Cdk19, Cdk8, Cdkn3, Celf1, Celf2, Cep120, Cep170b, Cep192, Cep350, Cep85l, Cep97, Cert1, Cfl2, Cggbp1, Chd1l, Chd4, Chd8, Chd9, Chmp2b, Chmp4b, Chmp7, Cip2a,
Cited2, Ckap5, Clcn3, Clint1, Clk1, Cnbp, Cndp2, Cnot1, Cnot6, Cnot6l, Copb1, Cops3, Cops6, Cox11, Cox7a2l, Cpap, Cpeb2, Cpsf2, Creb1, Creb3l2, Crebl2, Crebrf, Crim1, Cript, Crk,
Crls1, Cse1l, Csnk1a1, Csnk1d, Csnk1g1, Csnk2a1, Cstf3, Ctdspl2, Ctnna1, Ctnnb1, Ctso, Cul2, Cul3, Cul4b, Cux1, Cxcr4, Cyba, Cyfip2, Cyld, D030056L22Rik, D16Ertd472e, D5Ertd579e, Daam1, Dars1, Dbf4,
Dbr1, Dbt, Dcaf1, Dcaf10, Dcaf7, Dcps, Dctn2, Dcun1d4, Ddb1, Ddhd1, Ddx18, Ddx27, Ddx3x, Ddx6, Decr1, Dedd, Dhx15, Dhx32, Dhx40, Dhx9, Dicer1, Dipk1a, Dipk2a, Dld, Dlgap5,
Dnaaf2, Dnaaf9, Dnajc5, Dock11, Dock2, Dop1a, Dot1l, Dpy19l1, Dusp19, Dusp5, Dync2h1, Dyrk1a, Dyrk2, E2f1, E2f4, Ecpas, Ect2, Edem3, Eea1, Eef1a1, Eef2, Egr1, Ehd1, Ehmt1, Ehmt2,
Eif2s3y, Eif3b, Eif4a2, Eif4a3, Eif4enif1, Eif4g1, Eif4g2, Eif4g3, Eif5, Elf1, Elf2, Elk3, Elmo2, Eloa, Elp1, Eno1, Enpp4, Ep400, Epc1, Ephx1, Erbin, Erg28, Etf1, Etnk1, Ets1,
Exoc4, Exosc10, Ext1, Faah, Fam107b, Fam114a2, Fam120a, Fam149b, Fam168b, Fam8a1, Fam91a1, Fancc, Fanci, Fancm, Far1, Farsb, Fastkd5, Fbrs, Fbxl14, Fbxl17, Fbxl5, Fbxo8, Fem1b, Fgfr1op2, Fhip2a,
Fkbp5, Flna, Fnbp4, Fnta, Focad, Foxj3, Foxn2, Foxn3, Foxo1, Foxo3, Foxp1, Frs2, Fryl, Fundc1, Fxr1, Fyb1, Fyttd1, G3bp2, Galnt1, Gart, Gatad2b, Gbe1, Gclc, Ggnbp2, Ggps1,
Gimap4, Gja1, Gla, Glmn, Glo1, Gls, Gmfb, Gnai2, Gnl2, Golga4, Golph3, Golt1b, Gosr1, Gpbp1, Gpi1, Gpm6b, Gpr146, Gprasp1, Gramd1a, Gramd1b, Gramd2b, Grap2, Grcc10, Grk2, Grk5,
Grk6, Gtf2a2, Gtf2h1, Gtf2h5, Gtf2i, Gtf3c4, Gys1, Gzf1, H2ac7, H3f3b, H4c1, H4c16, Hacd3, Hadha, Hadhb, Hapstr1, Hat1, Haus3, Hbp1, Hcfc1, Hdac7, Heatr1, Heatr5b, Heca, Hectd1,
Herc1, Herc2, Herc4, Hif1a, Hipk1, Hipk3, Hivep2, Hivep3, Hk1, Hk2, Hmbox1, Hmgcr, Hmgcs1, Hmgxb4, Hnrnpa0, Hnrnpa2b1, Hnrnpc, Hnrnph1, Hnrnph2, Hnrnpl, Hsf2, Hsp90b1, Hspa4l, Hspa5, Iars1,
Icos, Ide, Ifrd1, Igf2bp3, Igsf3, Il21r, Il2ra, Il2rb, Il2rg, Il4ra, Il6st, Ilf3, Ilk, Ino80d, Inpp5f, Insig1, Ints2, Ints4, Ipo9, Iqgap1, Ireb2, Irf2bp2, Irf4, Ist1, Itga4,
Itga6, Itgav, Itgb7, Itm2b, Itpk1, Itsn2, Ivns1abp, Jade3, Jak1, Jarid2, Jund, Kansl1, Kansl1l, Kantr, Kars1, Kat6a, Katna1, Kbtbd2, Kbtbd8, Kcnn4, Kctd9, Kdm1a, Kdm3b, Kdm5a, Kdm5b,
Kdm6a, Kdm7a, Keap1, Kidins220, Kif11, Kif20b, Kif21b, Klhl2, Klhl24, Klhl42, Klhl6, Klhl9, Kmt2a, Kmt2e, Kmt5b, Knop1, Kpna1, Kpna3, Kras, Krtcap2, Lamp2, Lamtor1, Lancl3, Laptm4a, Lars1,
Lbr, Lcor, Ldlr, Lgals3, Limk2, Lin7c, Lman1, Lmtk2, Lpxn, Lrba, Lrig1, Lrig2, Lrp10, Lrrc58, Lta4h, Ltb, Luc7l2, Luc7l3, Ly6a, Macf1, Maff, Malt1, Man1a, Map2k4, Map2k6,
Map3k1, Map3k2, Map3k5, Map3k8, Map4k1, Mapk6, Mapk9, Mapre2, Marchf6, Marchf7, Mark2, Mat2a, Mat2b, Matr3, Mbd6, Mbnl1, Mbnl2, Mbtd1, Mcmbp, Mctp2, Mcu, Mcur1, Mdh2, Me2, Mecp2,
Med12, Med13, Med13l, Med14, Med16, Med19, Med21, Med8, Mef2a, Mef2d, Metap2, Mex3c, Mfap3, Mfsd8, Mga, Mia3, Mib2, Midn, Mier3, Mindy3, Mis18bp1, Mlf2, Mllt10, Mmd, Mms19,
Mms22l, Mnt, Mosmo, Mri1, Mrpl28, Mrpl30, Mrpl35, Mrpl44, Msh6, Msi2, Msl2, Msn, Msrb1, mt-Cytb, Mtfr1, Mtmr3, Mtor, Mtpn, Mtss1, Mxi1, Mxra8, Myb, Mybbp1a, Myh9, Myo1c,
Myo5a, N4bp1, Naa50, Naa60, Nampt, Nbr1, Ncapd2, Nck1, Ncoa2, Ncoa3, Ncoa6, Ncoa7, Ndel1, Ndfip2, Ndufc2, Ndufs2, Nedd1, Nek7, Nelfe, Nemf, Nf1, Nfat5, Nfatc3, Nfe2l2, Nfix,
Nfyb, Nipa2, Nipbl, Nmt1, Nom1, Nono, Nop10, Nop9, Npepps, Nploc4, Nptn, Nr4a3, Nrip1, Nrn1, Nsd3, Nsrp1, Nt5c2, Nucks1, Nufip2, Numb, Nup153, Nup160, Nup188, Nup205, Nup210,
Nup98, Nusap1, Nxpe3, Oga, Ogt, Osbpl8, Otub1, Otud1, Otud4, Oxr1, P2ry10, P4ha1, Pabpc1, Pafah1b1, Paip1, Palb2, Pam, Pan3, Pard6a, Parp1, Pars2, Patl1, Paxip1, Pbk, Pbrm1,
Pcgf3, Pcgf5, Pcmtd1, Pdcd11, Pdcd4, Pde3b, Pde4b, Pde4d, Pde6d, Pde7a, Pdia6, Pdik1l, Pdk1, Pdlim5, Pdpk1, Pds5b, Per1, Perp, Pex3, Pfkfb2, Pgam1, Pggt1b, Pgm1, Pgm2l1, Pgp,
Phc3, Phf20l1, Phf6, Pi4ka, Pi4kb, Pias1, Pigb, Pik3cd, Pim1, Pip4k2b, Pip4p2, Pitpna, Pja2, Pkm, Pkn1, Plagl2, Plbd2, Plcg1, Plekha2, Plk1, Plk2, Polr2a, Pomp, Pou2f1, Pou2f2,
Ppfia1, Ppid, Ppif, Ppil3, Ppil4, Ppm1a, Ppm1d, Ppm1m, Ppp1ca, Ppp1cb, Ppp1r11, Ppp1r12a, Ppp2r1a, Ppp2r5a, Ppp2r5c, Ppp2r5d, Ppp3cc, Ppp4r3b, Pptc7, Pqbp1, Prc1, Prcc, Prdx4, Prelid3b, Primpol,
Prkaa1, Prkacb, Prkca, Prkci, Prkra, Pros1, Prpf4b, Prrc1, Prrc2b, Prrc2c, Psma1, Psma7, Psmb4, Psmc4, Psme3ip1, Psme4, Pspc1, Ptch1, Ptger4, Ptgr2, Ptgr3, Ptov1, Ptp4a3, Ptpn1, Ptpn6,
Ptprc, Ptrh2, Pum2, Pum3, Pura, Purb, Pus3, Qrich1, R3hdm1, Rab10, Rab11a, Rab11fip2, Rab18, Rab1a, Rab2a, Rab3gap1, Rab3ip, Rab8b, Rabgap1l, Rabl6, Rac1, Ralgps2, Ranbp2, Ranbp9, Rap1gds1,
Rap2b, Rapgef4, Raph1, Rara, Rarg, Rasal3, Rassf5, Rb1, Rb1cc1, Rbbp6, Rbl1, Rbm34, Rbm38, Rbm39, Rbm6, Rbm7, Rbms1, Rbpj, Rc3h2, Rcn2, Rcor1, Rdx, Rel, Rere, Rest,
Rev1, Rev3l, Rfx7, Rgs1, Ric1, Ric8a, Rin3, Rinl, Ripor2, Rlf, Rlim, Rnaseh2b, Rnasel, Rnf103, Rnf111, Rnf139, Rnf149, Rnf169, Rnf19a, Rnf2, Rnf26rt, Rnf4, Rnf44, Rnft1, Rnmt,
Rock1, Rock2, Rpn1, Rpp40, Rprd2, Rps27l, Rps6ka3, Rrn3, Rsbn1l, Rsf1, Rtcb, Rtf1, Rtn4, Rttn, S100pbp, Sacm1l, Samd4b, Samd8, Samsn1, Sap30, Sar1a, Satb1, Sav1, Sbno1, Scamp1,
Scaper, Scd2, Sdc1, Sde2, Sec23a, Sec24a, Sec24b, Sec24c, Seh1l, Sel1l, Sema4d, Senp2, Sepsecs, Serpinb9, Sesn3, Setd2, Setd5, Setdb1, Setx, Sf3b1, Sf3b3, Sf3b6, Sgms1, Sh2b1, Sh3rf1,
Shoc2, Siah2, Sik1, Sik3, Sike1, Sin3b, Skida1, Slc10a3, Slc12a2, Slc12a6, Slc16a10, Slc16a3, Slc25a14, Slc25a17, Slc25a24, Slc25a46, Slc2a1, Slc30a7, Slc30a9, Slc35a3, Slc35b1, Slc35d1, Slc37a3, Slc38a1, Slc38a2,
Slc39a10, Slc39a9, Slc5a3, Slc72a1, Slco4a1, Slf1, Slirp, Slk, Slmap, Smarca5, Smarcb1, Smarcc2, Smarcd2, Smc3, Smchd1, Smg1, Smg7, Smim30, Smu1, Smyd3, Snd1, Snrnp200, Snrpb, Sntb1, Snx5,
Snx6, Socs5, Sos2, Sp1, Sp3, Spag9, Spen, Spred2, Spry1, Sptbn1, Spty2d1, Srebf2, Srp19, Srp72, Srrm2, Srsf1, Srsf11, Srsf7, Ss18, Ssb, Ssh2, Ssrp1, St6gal1, Stag2, Stambpl1,
Stat1, Stc1, Stim2, Stk38, Stk40, Strip1, Strn, Strn3, Stx12, Stxbp3, Suco, Supt16, Surf4, Susd6, Suv39h1, Suz12, Syncrip, Tab2, Taf10, Taf2, Taldo1, Tanc2, Tardbp, Tax1bp1, Tbc1d10b,
Tbc1d13, Tbca, Tbl1xr1, Tbp, Tbpl1, Tceanc, Tcerg1, Tcf20, Tcp1, Tent5c, Tet1, Tet2, Tet3, Tex10, Tfam, Tfg, Tg, Tgfbr1, Tgif1, Thbs1, Thoc2, Tiam1, Tiprl, Tle3, Tln1,
Tlr7, Tm9sf3, Tmbim6, Tmed7, Tmem101, Tmem164, Tmem170b, Tmem185a, Tmem263, Tmem33, Tmem50b, Tmem59, Tmem71, Tmpo, Tmtc3, Tmx3, Tnfaip8l1, Tnfsf11, Tnik, Tnks, Tnpo1, Tnrc6a, Tnrc6b, Tnrc6c, Togaram1,
Tomm70a, Top1, Top2b, Top3b, Tor4a, Tox, Tpi1, Tpm3, Tpp2, Traf1, Traf6, Tram1, Trappc10, Trib1, Trim16, Trim24, Trim28, Trip12, Trit1, Trmt1, Trp53inp1, Trpc4ap, Trps1, Tsc22d2, Tspan13,
Tspan5, Tspyl1, Ttc3, Ttc7b, Tubb5, Tubgcp6, Tut4, Txn1, U2surp, Uba3, Uba6, Ubap2, Ubap2l, Ube2b, Ube2d1, Ube2e1, Ube2g1, Ube2k, Ube3b, Ube4b, Ubl3, Ubn2, Ubqln1, Ubr3, Ubr4,
Uchl4, Ucp2, Ugp2, Uhmk1, Umps, Unc50, Upf2, Uqcrc2, Uqcrh, Usp15, Usp16, Usp19, Usp24, Usp25, Usp3, Usp32, Usp33, Usp34, Usp38, Usp5, Usp9x, Utrn, Uty, Vamp4, Vars1,
Vbp1, Vim, Virma, Vps11, Vps13a, Vps13d, Vps52, Vps54, Wapl, Wasf2, Washc4, Washc5, Wbp1l, Wdr26, Wdr36, Wdr47, Wdr5b, Wee1, Wipi2, Wiz, Wnk1, Wrn, Xiap, Xndc1, Xpo1,
Xpo6, Xrcc6, Yars2, Yme1l1, Ypel3, Ywhag, Zbtb1, Zbtb10, Zbtb11, Zbtb14, Zbtb18, Zbtb20, Zbtb3, Zbtb34, Zbtb38, Zbtb43, Zbtb5, Zbtb9, Zc3h15, Zc3h6, Zc3h7a, Zcchc2, Zdhhc15, Zdhhc20, Zdhhc21,
Zdhhc4, Zeb1, Zeb2, Zfp106, Zfp148, Zfp24, Zfp266, Zfp280c, Zfp280d, Zfp281, Zfp292, Zfp326, Zfp367, Zfp36l2, Zfp395, Zfp507, Zfp512b, Zfp518a, Zfp52, Zfp622, Zfp7, Zfp729b, Zfp800, Zfp827, Zfp870,
Zfp91, Zfyve26, Zhx1, Zkscan3, Zmat3, Zmym2, Zmym3, Zmym4, Zmym5, Znrf2, Znrf3, Zscan21

Targets supported by HITS-CLIP, Western Blot, qPCR (1):
- Notch1 (notch 1)

Targets supported by Western Blot, qPCR (2):
- Hmga2 (high mobility group AT-hook 2)
- Smad4 (SMAD family member 4)

Targets supported by qCLASH (5):
- Pa2g4 (proliferation-associated 2G4)
- Pno1 (partner of NOB1 homolog)
- Tpm3-rs7 (tropomyosin 3, related sequence 7)
- Spib (Spi-B transcription factor (Spi-1/PU.1 related))
- Dennd5b (DENN domain containing 5B)
